Organism: Homo sapiens
Source: Enrichr library GeneSigDB
Set type: gene signatures transcribed from tables of published papers
Resource: https://pubmed.ncbi.nlm.nih.gov/22110038/

Genes (12):
- BCL2 (BCL2 apoptosis regulator)
- BTK (Bruton tyrosine kinase)
- CARD8 (caspase recruitment domain family member 8)
- CD24P4 (CD24 molecule pseudogene 4)
- IL24 (interleukin 24)
- PDCD4 (programmed cell death 4)
- PIM1 (Pim-1 proto-oncogene, serine/threonine kinase)
- RPS6KA1 (ribosomal protein S6 kinase A1)
- S1PR1 (sphingosine-1-phosphate receptor 1)
- SET (SET nuclear proto-oncogene)
- SH3BP5 (SH3 domain binding protein 5)
- UGGT1 (UDP-glucose glycoprotein glucosyltransferase 1)

Gene list: 17313671-SuppTable1a
Study: PMID:17313671
